Organism: Mus musculus
Source: Mouse Genome Informatics, Mammalian Phenotype annotations of single-gene genotypes

Genes whose perturbation gives this phenotype (3):
- Mtdh (metadherin): Mtdh<tm1.2Dsar>/Mtdh<tm1.2Dsar> PMID:25193383
- Npffr2 (neuropeptide FF receptor 2): Npffr2<tm1.2Ics>/Npffr2<tm1.2Ics> PMID:28581443
- Trem2 (triggering receptor expressed on myeloid cells 2): Trem2<em2Bwef>/Trem2<em2Bwef> PMID:28559417

Phenotype: decreased macrophage proliferation
reduced ability of macrophages to undergo expansion by cell division; macrophages are large mononuclear phagocytes which differentiate from monocytes, are typically resident in a particular tissue, and capable of phagocytosing a variety of extracellular particulate material, including immune complexes, microorganisms, and dead cells
Identifier: MP:0011986
Synonyms: reduced macrophage proliferation
Parent terms: is a decreased cell proliferation; is a abnormal macrophage proliferation
